# collagen-activated tyrosine kinase receptor signaling pathway

Organism: Drosophila melanogaster
Source: Gene Ontology annotations
Aspect: biological process
Evidence codes: IEA electronic annotation

The series of molecular signals initiated by collagen binding to its receptor on the surface of a target cell where the receptor possesses tyrosine kinase activity, and ending with the regulation of a downstream cellular process, e.g. transcription.

Genes annotated directly (1):
- Ddr (Discoidin domain receptor): involved in, IEA

Identifier: GO:0038063
Synonyms: collagen-activated RTK signaling pathway; collagen-activated tyrosine kinase receptor signalling pathway
Parent terms: is a cell surface receptor protein tyrosine kinase signaling pathway; is a collagen-activated signaling pathway
